TG(18:1(9Z)/20:4(5Z,8Z,11Z,14Z)/20:2n6)
Homo sapiens, Harmonizome dataset HMDB Metabolites of Enzymes

Link: http://www.hmdb.ca/metabolites/HMDB50088
Set type: metabolite
Association: protein-metabolite associations by manual literature curation
Measurement: association by literature curation

Genes (34):
APOA1, APOA4, APOA5, APOB, APOC3, APOE, CD36, CEL, CES1, CETP, CPT1A, CPT1B, CPT2, DGAT1, DGAT2, LIPA, LIPC, LIPE, LIPF, LIPG, LPL, MGLL, MOGAT1, MOGAT2, MOGAT3,
MTTP, P4HB, PLB1, PNLIP, PNLIPRP1, PNLIPRP2, PNPLA3, PNPLA4, SLC27A1
